Adenosine deaminase (ADA)
Therapeutic Target Database, successful target

Gene: ADA
Synonyms: Adenosine aminohydrolase; ADA1
Class: Carbon-nitrogen hydrolase
EC number: EC 3.5.4.4
Function: Plays an important role in purine metabolism and in adenosine homeostasis. Modulates signaling by extracellular adenosine, and so contributes indirectly to cellular signaling events. Acts as a positive regulator of T-cell coactivation, by binding DPP4. Its interaction with DPP4 regulates lymphocyte-epithelial cell adhesion. Enhances dendritic cell immunogenicity by affecting dendritic cell costimulatory molecule expression and cytokines and chemokines secretion. Enhances CD4+ T-cell differentiation and proliferation. Acts as a positive modulator of adenosine receptors ADORA1 and ADORA2A, by enhancing their ligand affinity via conformational change. Stimulates plasminogen activation. Plays a role in male fertility. Plays a protective role in early postimplantation embryonic development. Catalyzes the hydrolytic deamination of adenosine and 2-deoxyadenosine.

Drugs by highest clinical status
Approved: Elapegademase (modulator); Cladribine (inhibitor); Fludarabine (inhibitor); Pentostatin (inhibitor)
Preregistration: GSK2696273 (modulator)
Phase 3: OTL-101
Phase 1/2: Ex vivo adenosine deaminase-transduced hematopoietic stem cell therapy (modulator)
Investigative: 3-(6-Amino-purin-9-yl)-6-phenyl-hexan-2-ol (inhibitor); 3-(6-Amino-purin-9-yl)-8-phenyl-octan-2-ol (inhibitor); 1-Deaza-Adenosine (inhibitor); FR117016 (inhibitor); 3-(6-Amino-purin-9-yl)-4-butoxy-butan-2-ol (inhibitor); 6-Hydroxy-1,6-Dihydro Purine Nucleoside (inhibitor); FR230513 (inhibitor); 3-(6-Amino-purin-9-yl)-non-5-en-2-ol (inhibitor); FR239087 (inhibitor); 3-(6-Amino-purin-9-yl)-7-phenyl-heptan-2-ol (inhibitor); 3-(6-Amino-purin-9-yl)-4-p-tolyl-butan-2-ol (inhibitor); FR233623 (inhibitor); 3-(6-Amino-purin-9-yl)-4-phenethyloxy-butan-2-ol (inhibitor); 3-(6-Amino-purin-9-yl)-5-m-tolyl-pentan-2-ol (inhibitor); 3-(6-Amino-purin-9-yl)-non-5-yn-2-ol (inhibitor); 3-(6-Amino-purin-9-yl)-6-o-tolyl-hexan-2-ol (inhibitor); FR221647 (inhibitor); Purine Riboside (inhibitor); 6-Hydroxy-7,8-Dihydro Purine Nucleoside (inhibitor); (2S,3R)-3-(6-amino-9H-purin-9-yl)nonan-2-ol (inhibitor); FR236913 (inhibitor); EHNA (inhibitor)
